Organism: Drosophila melanogaster
Source: Gene Ontology annotations
Aspect: biological process
Evidence codes: IMP mutant phenotype

Genes annotated directly (1):
- cnn (centrosomin): involved in, IMP PMID:21145745

GO term: regulation of centriole-centriole cohesion
Any process that modulates the extent to which the two centrioles within a centrosome remain tightly paired; may be mediated by the assembly and disassembly of a proteinaceous linker.
Identifier: GO:0030997
Parent terms: is a regulation of cell cycle process; part of centrosome cycle
Regulates: regulates centriole-centriole cohesion
